# post-embryonic animal organ morphogenesis

Organism: Homo sapiens
Source: Harmonizome dataset GO Biological Process Annotations 2023
Set type: biological process
Association: gene-biological process associations from curated gene annotations
Measurement: association by literature curation

Morphogenesis, during the post-embryonic phase, of a tissue or tissues that work together to perform a specific function or functions. Morphogenesis pertains to process in which anatomical structures are generated and organized. Organs are commonly observed as visibly distinct structures, but may also exist as loosely associated clusters of cells that work together to perform a specific function or functions. (Gene Ontology, GO_0048563)

Genes (3):
FBN1, EFEMP1, MFAP2

Link: http://amigo.geneontology.org/amigo/term/GO_0048563
